Compound: ICX5609202
Species: Homo sapiens
Database: Probes & Drugs

Targets (4):
- PDE4A (phosphodiesterase 4A): biochemical pActivity 7.97
- PDE4B (phosphodiesterase 4B): biochemical pActivity 7.97
- PDE4C (phosphodiesterase 4C): biochemical pActivity 7.97
- PDE4D (phosphodiesterase 4D): biochemical pActivity 7.97
